Organism: Arabidopsis thaliana
Source: Gene Ontology annotations
Aspect: cellular component
Evidence codes: EXP inferred from experiment; HDA high-throughput direct assay; IBA biological aspect of ancestor; IDA direct assay; IEA electronic annotation; ISS sequence or structural similarity; TAS traceable author statement

Genes annotated directly (36):
- ALDH5F1 (aldehyde dehydrogenase 5F1): located in, IDA PMID:10517851; IEA
- AR192 (Co-chaperone GrpE family protein): located in, EXP PMID:22128139; IEA
- AT3G58140 (phenylalanyl-tRNA synthetase class IIc family protein): located in, EXP PMID:16251277; EXP PMID:17433818; EXP PMID:18431481; IEA
- AT4G12130 (Glycine cleavage T-protein family): is active in, IBA | located in, IDA PMID:21984653
- AT5G60730 (Anion-transporting ATPase): located in, IDA PMID:28096354; IEA
- AT5G65620 (Zincin-like metalloproteases family protein): located in, EXP PMID:24043784; IEA
- ATSUV3 (ATP-dependent RNA helicase): located in, EXP PMID:10570936; IEA
- BIO1 (adenosylmethionine-8-amino-7-oxononanoate transaminase): located in, IDA PMID:22547782; IEA
- CLPX (CLP protease regulatory subunit X): is active in, IBA | located in, IDA PMID:11352464
- DFC (DHFS-FPGS homolog C): located in, IDA PMID:11752472; IEA
- EMB1793 (LYR family of Fe/S cluster biogenesis protein): located in, IDA PMID:31601645
- GLA1 (Folylpolyglutamate synthetase family protein): located in, IDA PMID:11752472; IEA
- GLU1 (glutamate synthase 1): located in, EXP PMID:19223513; IEA
- HSP60 (heat shock protein 60): located in, IDA PMID:16407270
- INDH (INDH1(iron-sulfur protein required for NADH dehydrogenase)): located in, IDA PMID:24179128; IEA
- ISU1 (SufE/NifU family protein): is active in, IBA | located in, EXP PMID:17417719; EXP PMID:19865480; IEA
- ISU2 (ISCU-like 2): is active in, IBA | located in, EXP PMID:17417719; IEA
- IVD (isovaleryl-CoA-dehydrogenase): located in, IDA PMID:11402190
- LIP1: located in, IDA PMID:9808738
- MFDX1: located in, EXP PMID:12714594; EXP PMID:13677469; IEA
- MGE1 (Co-chaperone GrpE family protein): located in, EXP PMID:17137349; IEA
- MPPalpha: located in, HDA PMID:14730085; EXP PMID:22131051; IEA
- MPPBETA (Insulinase (Peptidase family M16) protein): located in, HDA PMID:14730085
- MTACP-1: located in, IDA PMID:17406791
- mtACP2: located in, IDA PMID:17406791
- mtHsc70-1: located in, TAS PMID:11402207; IEA
- MTHSC70-2: located in, TAS PMID:11402207; IEA
- NCLPP7 (nuclear-encoded CLP protease P7): located in, IDA PMID:11352464
- NDA1 (alternative NAD(P)H dehydrogenase 1): located in, ISS
- NDA2 (alternative NAD(P)H dehydrogenase 2): located in, ISS
- NTRA (NADPH-dependent thioredoxin reductase A): located in, IDA PMID:11717467; EXP PMID:15642341; IEA
- PREP1 (presequence protease 1): located in, EXP PMID:14617063; EXP PMID:21621546; IEA
- PRXIIF (peroxiredoxin IIF): located in, IDA PMID:15632145; IEA
- SHM1 (serine transhydroxymethyltransferase 1): located in, ISS PMID:10806255
- SRT2 (sirtuin 2): located in, IDA PMID:24424322; IEA
- TO1 (thioredoxin O1): located in, IDA PMID:11717467; IEA

Genes annotated directly: located in, IEA (45):
- ALDH12A1 (aldehyde dehydrogenase 12A1)
- ALDH2B4 (aldehyde dehydrogenase 2B4)
- ALDH2B7 (aldehyde dehydrogenase 2B7)
- ASP1 (aspartate aminotransferase 1)
- AT1G21400 (thiamine diphosphate-binding fold (THDP-binding) superfamily protein)
- AT1G36390 (Co-chaperone GrpE family protein)
- AT1G54220 (Dihydrolipoamide acetyltransferase, long form protein)
- AT1G80720
- AT2G20360 (NAD(P)-binding Rossmann-fold superfamily protein)
- AT2G26800 (Aldolase superfamily protein)
- AT2G39725 (LYR family of Fe/S cluster biogenesis protein)
- AT2G41600
- AT3G13930 (Dihydrolipoamide acetyltransferase, long form protein)
- AT3G19440 (Pseudouridine synthase family protein)
- AT3G55605
- AT3G56120 (S-adenosyl-L-methionine-dependent methyltransferases superfamily protein)
- AT3G56350 (Iron/manganese superoxide dismutase family protein)
- AT4G11120 (translation elongation factor Ts (EF-Ts))
- AT4G27340 (Met-10+ like family protein)
- AT4G31930
- AT4G32605
- AT5G09300 (thiamine diphosphate-binding fold (THDP-binding) superfamily protein)
- AT5G39900 (Small GTP-binding protein)
- AT5G49555 (FAD/NAD(P)-binding oxidoreductase family protein)
- BCE2 (2-oxoacid dehydrogenases acyltransferase family protein)
- CNX2 (cofactor of nitrate reductase and xanthine dehydrogenase 2)
- CNX3 (cofactor of nitrate reductase and xanthine dehydrogenase 3)
- DEG10 (DegP protease 10)
- DEG12 (protease Do-like protein)
- DEG3 (DegP protease 3)
- DELTA-OAT (ornithine-delta-aminotransferase)
- EMB1241 (Co-chaperone GrpE family protein)
- ETFALPHA (electron transfer flavoprotein alpha)
- ETFBETA (electron transfer flavoprotein beta)
- LTA3 (Dihydrolipoamide acetyltransferase, long form protein)
- MAB1 (Transketolase family protein)
- MCCA (methylcrotonyl-CoA carboxylase alpha chain)
- MCCB (3-methylcrotonyl-CoA carboxylase)
- mMDH1 (Lactate/malate dehydrogenase family protein)
- mMDH2 (Lactate/malate dehydrogenase family protein)
- MSD1 (manganese superoxide dismutase 1)
- mtLPD1
- mtLPD2 (lipoamide dehydrogenase 2)
- PNM1 (Pentatricopeptide repeat (PPR) superfamily protein)
- PREP2 (presequence protease 2)

Genes annotated directly: is active in, IBA (12):
- GRX4 (glutaredoxin 4)
- AT5G49840 (ATP-dependent Clp protease)
- CSY2 (citrate synthase 2)
- CSY1 (citrate synthase 1)
- AT5G10910 (mraW methylase family protein)
- CXIP2 (CAX-interacting protein 2)
- AT1G33360 (ATP-dependent Clp protease)
- RAP (RAP)
- AT1G06900 (Insulinase (Peptidase family M16) family protein)
- CSY3 (citrate synthase 3)
- AT5G51540 (Zincin-like metalloproteases family protein)
- AT2G46190

Genes annotated directly: is active in, IBA | located in, IEA (14):
- ATCS (Citrate synthase family protein)
- ISU3 (ISCU-like 3)
- AT3G62810 (complex 1 family protein / LVR family protein)
- AT5G02050
- AT2G39790
- LON4 (lon protease 4)
- AT2G39795
- IAR4 (thiamine diphosphate-binding fold (THDP-binding) superfamily protein)
- AT5G05990
- LON3 (lon protease 3)
- AT1G15870
- CSY5 (citrate synthase 5)
- LON1 (lon protease 1)
- E1 ALPHA (pyruvate dehydrogenase complex E1 alpha subunit)

Genes annotated directly: located in, ISS; IEA (4):
AT1G51980, AT5G39840, DIN4, BCDH BETA1

Further genes annotated to more specific terms (49):
AT1G07830, AT1G29070, AT1G31760, AT1G77750, AT2G07696, AT2G07715, AT2G07725, AT2G28815, AT2G35795, AT2G44065, AT3G01740, AT3G03060, AT3G09700, AT3G13882, AT3G15590, AT3G18580, AT4G01310, AT4G05400, AT4G09012, AT4G21140, AT4G21460, AT5G03030, AT5G14290, AT5G39800, AT5G40080,
AT5G46160, AT5G61880, EMB3113, HLL, MTSSB, NFD1, OSB1, OSB3, OSB4, PRPL35, PTAC9, rpl16, rpl2, RPL3P, RPS10, rps18, RPS19, rps19, RPS2, rps2, SHOT1, TIM44-1, TIM44-2, TXR1

GO term: mitochondrial matrix
The gel-like material, with considerable fine structure, that lies in the matrix space, or lumen, of a mitochondrion. It contains the enzymes of the tricarboxylic acid cycle and, in some organisms, the enzymes concerned with fatty acid oxidation.
Identifier: GO:0005759
Synonyms: mitochondrial lumen
Parent terms: is a intracellular organelle lumen; part of mitochondrion
Child terms with annotated genes: PAM complex, Tim23 associated import motor (9); mitochondrial ribosome (33); mitochondrial processing peptidase complex (3); mitochondrial nucleoid (11)
